Organism: Rattus norvegicus
Source: Alliance of Genome Resources disease annotations
Evidence codes: IEA electronic annotation

Associated genes (1):
- Bgn (biglycan): implicated via orthology, IEA based on BGN (Hsa)

Disease: X-linked spondyloepimetaphyseal dysplasia
A spondyloepimetaphyseal dysplasia that has material basis in hemizygous mutation in BGN on chromosome Xq28.
Identifier: DOID:0112150
Synonyms: SEMDX; SEMD, X-Linked
Parent terms: is a X-linked recessive disease; is a spondyloepimetaphyseal dysplasia
